Organism: Homo sapiens
Source: CellMarker 2.0
Tissue: Lateral ganglionic eminence
Condition: normal

Marker genes (1):
- GSX2 (GS homeobox 2): experiment (PMID 33958447)

Cell type: Early progenitor cell, Lateral ganglionic eminence
Papers: The coding and long noncoding single-cell atlas of the developing human fetal striatum. Science (New York, N.Y.) 2021 (PMID 33958447)
